Fusarium graminearum PH-1: curated Gene Ontology annotations
Source: UniProt-GOA
Evidence codes: EXP inferred from experiment; IDA direct assay; IMP mutant phenotype; IPI physical interaction; ISS sequence or structural similarity; NAS non-traceable author statement; TAS traceable author statement

(2E,6E)-farnesyl diphosphate synthase activity (molecular function, GO:0004337)
- dpfgD (Geranylgeranyl pyrophosphate synthase dpfgD): enables, ISS

(3R)-hydroxyacyl-[acyl-carrier-protein] dehydratase activity (molecular function, GO:0019171)
- FG00037 (Fatty acid synthase subunit beta): enables, ISS

2-(3-amino-3-carboxypropyl)histidine synthase activity (molecular function, GO:0090560)
- DPH1 (2-(3-amino-3-carboxypropyl)histidine synthase subunit 1): enables, ISS; contributes to, ISS
- DPH2 (2-(3-amino-3-carboxypropyl)histidine synthase subunit 2): contributes to, ISS

3-oxoacyl-[acyl-carrier-protein] reductase (NADPH) activity (molecular function, GO:0004316)
- FG00036 (Fatty acid synthase subunit alpha): enables, ISS

3-oxoacyl-[acyl-carrier-protein] synthase activity (molecular function, GO:0004315)
- FG00036: enables, ISS

4 iron, 4 sulfur cluster binding (molecular function, GO:0051539)
- DPH1: enables, ISS
- DPH2: enables, ISS

ATP hydrolysis activity (molecular function, GO:0016887)
- RAD5 (DNA-dependent ATPase/E3 ubiquitin-protein ligase RAD5): enables, ISS
- SWR1 (Chromatin remodeling protein SWR1): enables, ISS
- SPB4 (ATP-dependent rRNA helicase SPB4): enables, ISS
- RRP3 (ATP-dependent rRNA helicase RRP3): enables, ISS
- INO80 (Chromatin-remodeling ATPase INO80): enables, ISS

ATP-dependent H2AZ histone chaperone activity (molecular function, GO:0140849)
- SWR1: enables, ISS

ATP-dependent activity, acting on DNA (molecular function, GO:0008094)
- RAD5: enables, ISS

C-8 sterol isomerase activity (molecular function, GO:0000247)
- ERG2 (C-8 sterol isomerase ERG2): enables, ISS

DNA-binding transcription factor activity (molecular function, GO:0003700)
- StuA (Cell pattern formation-associated protein StuA): enables, EXP PMID:20879840
- FGRAMPH1_01T07179 (Zn(2)-C6 fungal-type domain-containing protein): enables, TAS PMID:21830952
- SR (Zn(2)-C6 fungal-type transcription factor): enables, IMP (has input UniProtKB:I1RJR2; part of regulation of ergosterol biosynthetic process) PMID:30874562

GMP synthase (glutamine-hydrolyzing) activity (molecular function, GO:0003922)
- GUA1 (GMP synthase [glutamine-hydrolyzing]): enables, ISS

GTP binding (molecular function, GO:0005525)
- FGRAMPH1_01T28219 (Septum-promoting GTP-binding protein 1): enables, EXP PMID:36928713

GTPase activity (molecular function, GO:0003924)
- FGRAMPH1_01T18071 (Vacuolar protein sorting-associated protein 21): enables, TAS PMID:26177389
- FGRAMPH1_01T01731 (GTP-binding protein ypt5): enables, TAS PMID:26177389
- FGRAMPH1_01T03747 (GTP-binding protein rab2): enables, TAS PMID:26177389
- FGRAMPH1_01T26817 (GTP-binding protein ypt3): enables, TAS PMID:26177389
- FGRRES_15740 (GPN-loop GTPase 3): enables, ISS
- FGRAMPH1_01T28219: enables, IDA PMID:36928713
- FGRAMPH1_01T25125 (GTP-binding protein ypt3): enables, TAS PMID:26177389
- RAB7 (Ypt/Rab-type GTPase Rab7): enables, TAS PMID:26177389
- TUB1 (Tubulin alpha chain): enables, ISS
- FGRAMPH1_01T19767 (GTP-binding protein SAS1): enables, TAS PMID:26177389
- FGRAMPH1_01T05949 (Ras-like protein Rab-6B): enables, TAS PMID:26177389
- FGRAMPH1_01T02023 (GTP-binding protein ypt4): enables, TAS PMID:26177389
- FGRAMPH1_01T20681 (GTP-binding protein ypt1): enables, TAS PMID:26177389

MAP kinase activity (molecular function, GO:0004707)
- HOG1 (Mitogen-activated protein kinase HOG1): enables, TAS PMID:21037181

RNA NAD+-cap (NAD+-forming) hydrolase activity (molecular function, GO:0110152)
- RAI1 (Decapping nuclease RAI1): enables, ISS

RNA binding (molecular function, GO:0003723)
- SET1 (Histone-lysine N-methyltransferase, H3 lysine-4 specific): enables, ISS

RNA endonuclease activity (molecular function, GO:0004521)
- FGRAMPH1_01T21435 (ribonuclease T1): enables, EXP PMID:32725938

[acyl-carrier-protein] S-acetyltransferase activity (molecular function, GO:0004313)
- FG00037: enables, ISS

acetylesterase activity (molecular function, GO:0008126)
- FGRAMPH1_01T16469 (Chromosome 3, complete genome): enables, EXP PMID:40369801

calcium channel activity (molecular function, GO:0005262)
- MCU (Calcium uniporter protein, mitochondrial): enables, IDA PMID:29995856

catalytic activity (molecular function, GO:0003824)
- ZEA1 (Non-reducing polyketide synthase ZEA1): enables, IDA (part of zearalenone biosynthetic process; has input malonyl-CoA) PMID:16517624

ceramide binding (molecular function, GO:0097001)
- SVF1 (Ceramide-binding protein SVF1): enables, ISS

cyanide hydratase activity (molecular function, GO:0030196)
- cht (Cyanide hydratase): enables, EXP PMID:18587571

cytochrome-c peroxidase activity (molecular function, GO:0004130)
- CCP1 (Cytochrome c peroxidase, mitochondrial): enables, ISS

diacylglycerol lipase activity (molecular function, GO:0120516)
- FGL3 (Secreted mono- and diacylglycerol lipase 3): enables, EXP PMID:25919623
- FGL2 (Secreted mono- and diacylglycerol lipase 2): enables, EXP PMID:25919623

dimethylallyltranstransferase activity (molecular function, GO:0004161)
- dpfgD: enables, ISS

dolichyl pyrophosphate Glc1Man9GlcNAc2 alpha-1,3-glucosyltransferase activity (molecular function, GO:0042283)
- ALG8 (Dolichyl pyrophosphate Glc1Man9GlcNAc2 alpha-1,3-glucosyltransferase): enables, ISS

dolichyl pyrophosphate Glc2Man9GlcNAc2 alpha-1,2-glucosyltransferase activity (molecular function, GO:0106073)
- ALG10 (Dol-P-Glc:Glc(2)Man(9)GlcNAc(2)-PP-Dol alpha-1,2-glucosyltransferase): enables, ISS

enoyl-[acyl-carrier-protein] reductase (NADH) activity (molecular function, GO:0004318)
- FG00037: enables, ISS

fatty-acyl-CoA synthase activity (molecular function, GO:0004321)
- FG00037: enables, ISS

ferrous iron binding (molecular function, GO:0008198)
- DPH3 (Diphthamide biosynthesis protein 3): enables, ISS

ferroxidase activity (molecular function, GO:0004322)
- FET3 (Iron transport multicopper oxidase FET3): enables, TAS PMID:20507510

geranylgeranyl diphosphate synthase activity (molecular function, GO:0004311)
- dpfgD: enables, ISS

guanyl-nucleotide exchange factor activity (molecular function, GO:0005085)
- ATG9 (Autophagy-related protein 9): enables, IPI with UniProtKB:A0A2H3HA93 (part of late endosomal microautophagy) PMID:30044782

histone H3K14 deacetylase activity, hydrolytic mechanism (molecular function, GO:0031078)
- FGRAMPH1_01T03337 (Histone deacetylase): enables, EXP PMID:21138346

histone H3K4 trimethyltransferase activity (molecular function, GO:0140999)
- SET1: enables, ISS

histone acetyltransferase activity (molecular function, GO:0004402)
- ESA1 (Histone acetyltransferase ESA1): enables, ISS

iron chaperone activity (molecular function, GO:0034986)
- DPH3: enables, ISS

isocitrate lyase activity (molecular function, GO:0004451)
- ICL1 (Isocitrate lyase): enables, ISS

lanosterol synthase activity (molecular function, GO:0000250)
- ERG7 (Lanosterol synthase ERG7): enables, ISS

magnesium ion transmembrane transporter activity (molecular function, GO:0015095)
- MRS2 (Mitochondrial inner membrane magnesium transporter MRS2): enables, ISS

methylisocitrate lyase activity (molecular function, GO:0046421)
- ICL1: enables, ISS

microtubule binding (molecular function, GO:0008017)
- NDC80 (Probable kinetochore protein NDC80): enables, ISS
- NUF2 (Probable kinetochore protein NUF2): enables, ISS

ornithine N5-monooxygenase activity (molecular function, GO:0031172)
- SID1 (L-ornithine N(5)-monooxygenase): enables, ISS

oxidoreductase activity (molecular function, GO:0016491)
- ZEB1 (FAD-linked oxidoreductase ZEB1): enables, IMP (part of zearalenone biosynthetic process; has output zearalenone) PMID:16262793

palmitoyl-(protein) hydrolase activity (molecular function, GO:0008474)
- FGRAMPH1_01T20223 (Acyl-protein thioesterase 1): enables, ISS

peptide 2-hydroxyisobutyryltransferase activity (molecular function, GO:0106226)
- ESA1: enables, ISS

peptide crotonyltransferase activity (molecular function, GO:0140064)
- ESA1: enables, ISS

peptidyl-prolyl cis-trans isomerase activity (molecular function, GO:0003755)
- FPR4 (FK506-binding protein 4): enables, ISS

polyketide synthase activity (molecular function, GO:0016218)
- ZEA2 (Highly reducing polyketide synthase ZEA2): enables, IMP (part of zearalenone biosynthetic process; has input acetyl-CoA) PMID:16517624

polynucleotide 5'-hydroxyl-kinase activity (molecular function, GO:0051731)
- GRC3 (Polynucleotide 5'-hydroxyl-kinase GRC3): enables, ISS

protein binding (molecular function, GO:0005515)
- CFEM1 (Effector CFEM1): enables, IPI with UniProtKB:A0A1D6F5N5 PMID:36577386; enables, IPI with UniProtKB:A0A1D6E0S8-2 PMID:36577386
- CFEMN1 (Effector CFEMN1): enables, IPI with UniProtKB:A0A1D6E0S8-2 PMID:36577386; enables, IPI with UniProtKB:A0A1D6F5N5 PMID:36577386
- CFEM5 (Effector CFEM5): enables, IPI with UniProtKB:A0A1D6E0S8-2 PMID:36577386; enables, IPI with UniProtKB:A0A1D6F5N5 PMID:36577386

protein serine kinase activity (molecular function, GO:0106310)
- BUD32 (EKC/KEOPS complex subunit BUD32): enables, ISS
- ATG1 (Serine/threonine-protein kinase ATG1): enables, ISS
- HOG1: enables, ISS

protein serine/threonine phosphatase activity (molecular function, GO:0004722)
- FGRAMPH1_01T14517 (PPM-type phosphatase domain-containing protein): enables, EXP PMID:20447276

protein-cysteine S-palmitoyltransferase activity (molecular function, GO:0019706)
- ERF2 (Palmitoyltransferase ERF2): enables, ISS

protein-lysine-acetyltransferase activity (molecular function, GO:0061733)
- HAT1 (Histone acetyltransferase type B catalytic subunit): enables, ISS
- ESA1: enables, ISS

serine-type peptidase activity (molecular function, GO:0008236)
- FGRAMPH1_01T21371 (Peptidase S1 domain-containing protein): enables, TAS PMID:39853238

squalene monooxygenase activity (molecular function, GO:0004506)
- ERG1 (Squalene epoxidase ERG1): enables, ISS

squalene synthase [NAD(P)H] activity (molecular function, GO:0051996)
- ERG9 (Squalene synthase ERG9): enables, ISS

sterol 14-demethylase activity (molecular function, GO:0008398)
- CYP51A (Sterol 14-alpha demethylase CYP51A): enables, TAS (part of ergosterol biosynthetic process) PMID:30874562

sterol 3-beta-glucosyltransferase activity (molecular function, GO:0016906)
- ATG26 (Sterol 3-beta-glucosyltransferase ATG26): enables, ISS

tRNA (guanosine(9)-N1)-methyltransferase activity (molecular function, GO:0052905)
- TRM10 (tRNA (guanine(9)-N1)-methyltransferase): enables, ISS

transcription coregulator activity (molecular function, GO:0003712)
- FGRAMPH1_01T13113 (Regulatory protein): enables, TAS PMID:19320833

transcription regulator activator activity (molecular function, GO:0140537)
- ZEB2 (Transcription factor ZEB2): enables, IMP (part of zearalenone biosynthetic process) PMID:16262793

triacylglycerol lipase activity (molecular function, GO:0004806)
- FG01603 (Secreted triacylglycerol lipase LIP1): enables, EXP PMID:16339936; enables, EXP PMID:37093014
- ATG15 (Putative lipase ATG15): enables, ISS

trichodiene synthase activity (molecular function, GO:0045482)
- FG03537.1 (Trichodiene synthase): enables, TAS PMID:38877764
- TRI5 (Trichodiene synthase): enables, IMP (part of vomitoxin biosynthetic process) PMID:18179606

ubiquitin conjugating enzyme activity (molecular function, GO:0061631)
- PEX4 (Ubiquitin-conjugating enzyme E2 PEX4): enables, TAS PMID:30603875

ubiquitin protein ligase activity (molecular function, GO:0061630)
- CYP8 (Peptidyl-prolyl cis-trans isomerase-like 2): enables, ISS
- RAD5: enables, ISS
- FGRAMPH1_01T01601 (HECT-type E3 ubiquitin transferase): enables, TAS PMID:37504517

voltage-gated calcium channel activity (molecular function, GO:0005245)
- FGRAMPH1_01T03365 (Calcium-channel protein CCH1): enables, TAS PMID:18083828

zinc ion binding (molecular function, GO:0008270)
- CYM1 (Presequence protease, mitochondrial): enables, ISS

ER to Golgi ceramide transport (biological process, GO:0035621)
- SVF1: involved in, ISS

GMP biosynthetic process (biological process, GO:0006177)
- GUA1: involved in, ISS

Golgi to vacuole transport (biological process, GO:0006896)
- FGRAMPH1_01T14769 (FYVE-type domain-containing protein): involved in, EXP PMID:39080148

Golgi vesicle fusion to target membrane (biological process, GO:0048210)
- FGRAMPH1_01T20681: involved in, EXP PMID:35055095

TOR signaling (biological process, GO:0031929)
- FGRAMPH1_01T26245 (Chromosome 4, complete genome): involved in, TAS PMID:37278525

activation of GTPase activity (biological process, GO:0090630)
- FGRAMPH1_01T07703 (Rab-GAP TBC domain-containing protein): involved in, TAS PMID:33552040

autophagy (biological process, GO:0006914)
- FGRAMPH1_01T20681: involved in, EXP PMID:35055095

calcium import into the mitochondrion (biological process, GO:0036444)
- MCU: involved in, IDA PMID:29995856

dolichol-linked oligosaccharide biosynthetic process (biological process, GO:0006488)
- ALG8: involved in, ISS

effector-mediated activation of plant hypersensitive response by symbiont (biological process, GO:0080185)
- FGRAMPH1_01T21435: involved in, EXP PMID:32725938

effector-mediated suppression of host defense response (biological process, GO:0140590)
- FGRAMPH1_01T16469: involved in, EXP PMID:40369801
- FGRAMPH1_01T15939 (Chromosome 2, complete genome): involved in, EXP PMID:38409036

effector-mediated suppression of host innate immune response (biological process, GO:0140403)
- CFEM1: involved in, IDA PMID:36577386; involved in, IMP PMID:36577386
- CFEMN1: involved in, IDA PMID:36577386
- CFEM5: involved in, IDA PMID:36577386

endocytosis (biological process, GO:0006897)
- FGRAMPH1_01T18071: involved in, EXP PMID:26177389
- FGRAMPH1_01T01731: involved in, EXP PMID:26177389

ergosterol biosynthetic process (biological process, GO:0006696)
- CYP51A: involved in, TAS PMID:30874562

error-free postreplication DNA repair (biological process, GO:0042275)
- RAD5: involved in, ISS

hyphal growth (biological process, GO:0030448)
- GT2 (Type 2 glycosyltransferase): involved in, IMP PMID:29020037

intracellular pH elevation (biological process, GO:0051454)
- FGRAMPH1_01T16205 (Chromosome 3, complete genome): involved in, TAS PMID:32883427

iron import into cell (biological process, GO:0033212)
- SID1: involved in, EXP PMID:20507510

lipid droplet disassembly (biological process, GO:1905691)
- ATG9: involved in, IMP (part of cellular response to nitrogen starvation) PMID:30044782

macroautophagy (biological process, GO:0016236)
- ATG9: involved in, IMP (part of cellular response to nitrogen starvation) PMID:30044782

mitochondrial magnesium ion transmembrane transport (biological process, GO:0045016)
- MRS2: involved in, ISS

mitotic sister chromatid biorientation (biological process, GO:1990758)
- NDC80: involved in, ISS

mycotoxin biosynthetic process (biological process, GO:0043386)
- CLM1 (Longiborneol synthase CLM1): involved in, EXP PMID:19888824
- CLM2 (Cytochrome P450 monooxygenase CLM2): involved in, EXP PMID:19888824
- FGRAMPH1_01T25691 (Polyketide synthase): involved in, EXP PMID:16278459

penetration hypha formation (biological process, GO:0075201)
- GT2: NOT involved in, IMP PMID:29020037

peroxisome membrane biogenesis (biological process, GO:0016557)
- PEX4: involved in, EXP PMID:30603875

pigment biosynthetic process (biological process, GO:0046148)
- PKS12 (Non-reducing polyketide synthase PKS12): involved in, EXP PMID:16278459
- FGRAMPH1_01T27727 (Polyketide synthase): involved in, EXP PMID:16278459

polyketide biosynthetic process (biological process, GO:0030639)
- FGRAMPH1_01T12649 (Chromosome 2, complete genome): involved in, TAS PMID:16278459
- FGRAMPH1_01T14139 (Polyketide synthase): involved in, TAS PMID:16278459
- FGRAMPH1_01T15421 (AB hydrolase-1 domain-containing protein): involved in, TAS PMID:16278459
- FSL1 (Fusarielin synthase FSL1): involved in, TAS PMID:16278459

protein N-linked glycosylation (biological process, GO:0006487)
- ALG8: involved in, ISS

protein histidyl modification to diphthamide (biological process, GO:0017183)
- DPH1: involved in, ISS
- DPH2: involved in, ISS
- DPH5 (Diphthine methyl ester synthase): involved in, ISS
- DPH3: involved in, ISS

protein import into peroxisome matrix, receptor recycling (biological process, GO:0016562)
- PEX4: involved in, TAS PMID:30603875

proteolysis (biological process, GO:0006508)
- CYM1: involved in, ISS

rRNA processing (biological process, GO:0006364)
- GRC3: involved in, ISS

regulation of autophagosome assembly (biological process, GO:2000785)
- RAB7: involved in, EXP PMID:26177389

regulation of ergosterol biosynthetic process (biological process, GO:0032443)
- SR: involved in, IMP PMID:30874562

regulation of fungal-type cell wall biogenesis (biological process, GO:0032995)
- FGRAMPH1_01T23707 (Knr4/Smi1-like domain-containing protein): involved in, IMP PMID:39787257

regulation of mitotic cell cycle (biological process, GO:0007346)
- FGRAMPH1_01T23707: involved in, EXP PMID:39787257

regulation of vacuole fusion, non-autophagic (biological process, GO:0032889)
- RAB7: involved in, EXP PMID:26177389

replication fork reversal (biological process, GO:0071932)
- RAD5: involved in, ISS

siderophore biosynthetic process (biological process, GO:0019290)
- SID1: involved in, EXP PMID:20507510

signal transduction (biological process, GO:0007165)
- FGRAMPH1_01T11255 (Response regulatory domain-containing protein): involved in, TAS PMID:21037181

sister chromatid biorientation (biological process, GO:0031134)
- SPC24 (Probable kinetochore protein SPC24): involved in, ISS

symbiont-mediated suppression of host MAPK cascade (biological process, GO:0141070)
- FGRAMPH1_01T21371: involved in, IDA PMID:39853238

symbiont-mediated suppression of host apoptosis (biological process, GO:0033668)
- FGRAMPH1_01T21371: involved in, IDA PMID:39853238

symbiont-mediated suppression of host reactive oxygen species generation (biological process, GO:0141083)
- FGRAMPH1_01T21371: involved in, IDA PMID:39853238

tRNA wobble base 5-methoxycarbonylmethyl-2-thiouridinylation (biological process, GO:0002926)
- DPH3: involved in, ISS

transcription initiation-coupled chromatin remodeling (biological process, GO:0045815)
- SWR1: involved in, ISS

translesion synthesis (biological process, GO:0019985)
- RAD5: involved in, ISS

vomitoxin biosynthetic process (biological process, GO:0106110)
- FG03537.1: involved in, TAS PMID:38877764

zearalenone biosynthetic process (biological process, GO:0106150)
- ZEB2: involved in, IMP PMID:16262793; involved in, IMP PMID:21833740
- ZEB1: involved in, IMP PMID:16262793
- ZEA1: involved in, IDA PMID:16517624; involved in, EXP PMID:16278459; involved in, IMP PMID:16262793
- ZEA2: involved in, IMP PMID:16517624; involved in, EXP PMID:16278459; involved in, IMP PMID:16262793
- ZRA1 (ZEB2-regulated ABC transporter 1): involved in, IMP PMID:21833740

2-(3-amino-3-carboxypropyl)histidine synthase complex (cellular component, GO:0120513)
- DPH1: part of, ISS
- DPH2: part of, ISS

FAR/SIP/STRIPAK complex (cellular component, GO:0090443)
- FGRAMPH1_01T04053 (Striatin N-terminal domain-containing protein): part of, TAS PMID:37278525
- FGRAMPH1_01T17897 (Protein phosphatase PP2A regulatory subunit A): part of, TAS PMID:37278525
- FGRAMPH1_01T17523 (Serine/threonine-protein phosphatase): part of, TAS PMID:37278525
- FGRAMPH1_01T17105 (Mob1 family protein): part of, TAS PMID:37278525
- FGRAMPH1_01T27633 (FHA domain-containing protein): part of, TAS PMID:37278525

Golgi membrane (cellular component, GO:0000139)
- ATG27 (Autophagy-related protein 27): located in, ISS
- GCS1 (Ceramide glucosyltransferase): located in, ISS
- ATG9: located in, ISS

Ndc80 complex (cellular component, GO:0031262)
- SPC25 (Probable kinetochore protein SPC25): part of, ISS
- NDC80: part of, ISS
- SPC24: part of, ISS
- NUF2: part of, ISS

SIN/MEN two-component GAP complex (cellular component, GO:1990334)
- FGRAMPH1_01T28219: part of, EXP PMID:36928713

Set1C/COMPASS complex (cellular component, GO:0048188)
- SET1: part of, ISS

Set3 complex (cellular component, GO:0034967)
- FGRAMPH1_01T00873 (LisH domain-containing protein): part of, TAS PMID:19377037

autophagosome membrane (cellular component, GO:0000421)
- ATG9: located in, EXP (exists during cellular response to nitrogen starvation) PMID:30044782

cell septum (cellular component, GO:0030428)
- CHS8 (Chitin synthase 8): located in, EXP PMID:27109372
- CFEM1: located in, IDA PMID:36577386
- CFEMN1: located in, IDA PMID:36577386

chromosome (cellular component, GO:0005694)
- RAD5: located in, ISS
- POB3 (FACT complex subunit POB3): located in, ISS
- SPT6 (Transcription elongation factor SPT6): located in, ISS
- ESA1: located in, ISS

cis-Golgi network membrane (cellular component, GO:0033106)
- SVF1: located in, ISS

cytoplasm (cellular component, GO:0005737)
- laeA (Secondary metabolism regulator laeA): located in, EXP PMID:23874628
- ATG28 (Autophagy-related protein 28): located in, ISS
- BUD32: located in, ISS
- ATG1: located in, ISS
- FGRAMPH1_01T01213 (non-specific serine/threonine protein kinase): located in, IDA PMID:24903410
- SVF1: located in, ISS
- DPH1: located in, ISS
- DPH2: located in, ISS
- TRM10: located in, ISS
- BCP1 (Protein BCP1): located in, ISS
- ATG13 (Autophagy-related protein 13): located in, ISS
- ATG17 (Autophagy-related protein 17): located in, ISS
- ve1 (Developmental and secondary metabolism regulator ve1): located in, ISS
- ATG3 (Autophagy-related protein 3): located in, ISS
- RMT2 (Protein arginine N-methyltransferase 2): located in, ISS
- CFEM1: located in, IDA PMID:36577386
- ATG7 (Ubiquitin-like modifier-activating enzyme ATG7): located in, ISS
- PNO1 (Pre-rRNA-processing protein PNO1): located in, ISS
- ATG4 (Cysteine protease ATG4): located in, ISS
- CFEMN1: located in, IDA PMID:36577386
- FGRAMPH1_01T20223: located in, ISS
- ATG26: located in, ISS
- ATG23 (Autophagy-related protein 23): located in, ISS
- velB (Velvet complex subunit B): located in, ISS
- ATG24 (Sorting nexin-4): located in, ISS

cytoplasmic vesicle membrane (cellular component, GO:0030659)
- ATG28: located in, ISS
- ATG27: located in, ISS
- ATG9: located in, ISS

early endosome (cellular component, GO:0005769)
- FGRAMPH1_01T14769: located in, IDA PMID:39080148

endoplasmic reticulum membrane (cellular component, GO:0005789)
- ERG1: located in, ISS
- ERF2: located in, ISS
- ERG9: located in, ISS
- SVF1: located in, ISS
- ERG7: located in, ISS
- ALG10: located in, ISS
- ALG8: located in, ISS; is active in, ISS
- ERG28 (Ergosterol biosynthetic protein 28): located in, ISS
- ERG2: located in, ISS
- ERG26 (Sterol-4-alpha-carboxylate 3-dehydrogenase ERG26, decarboxylating): located in, ISS
- ERG25 (C-4 methylsterol oxidase ERG25): located in, ISS
- ATG2 (Autophagy-related protein 2): located in, ISS
- ERG27 (3-keto-steroid reductase ERG27): located in, ISS
- ATG9: located in, ISS

endosome membrane (cellular component, GO:0010008)
- ATG18 (Autophagy-related protein 18): located in, ISS
- ATG20 (Autophagy-related protein 20): located in, ISS
- VPS30 (Vacuolar protein sorting-associated protein 30): located in, ISS

external side of plasma membrane (cellular component, GO:0009897)
- CFEM1: located in, IDA PMID:36577386
- CFEMN1: located in, IDA PMID:36577386
- CFEM5: located in, IDA PMID:36577386

extracellular region (cellular component, GO:0005576)
- FG01603: located in, NAS PMID:16339936
- LIP5 (Secreted lipase 5): located in, EXP PMID:25919623
- FGL3: located in, EXP PMID:25919623
- Hyd5 (Class II hydrophobin 5): located in, ISS
- chitO (Chitooligosaccharide oxidase): located in, ISS
- Hyd4 (Class I hydrophobin 4): located in, ISS
- AfpA (Alkaline foam protein A): located in, EXP PMID:21450361
- CFEM1: located in, EXP PMID:36577386
- Hyd2 (Class I hydrophobin 2): located in, ISS
- CFEMN1: located in, EXP PMID:36577386
- Hyd3 (Class I hydrophobin 3): located in, ISS
- CFEM5: located in, EXP PMID:36577386
- FGL1 (Secreted mono- and diacylglycerol lipase 1): located in, EXP PMID:15842622; located in, EXP PMID:25919623
- FGL2: located in, EXP PMID:25919623
- FGRAMPH1_01T21371: located in, IDA PMID:39853238
- FGL4 (Secreted lipase 4): located in, EXP PMID:25919623
- Hyd1 (Class I hydrophobin 1): located in, ISS

fungal-type cell wall (cellular component, GO:0009277)
- CFEM1: located in, IDA PMID:36577386

glyoxysome (cellular component, GO:0009514)
- ICL1: located in, ISS

host cell (cellular component, GO:0043657)
- FGRAMPH1_01T21435: located in, TAS PMID:32725938
- FGRAMPH1_01T15939: located in, EXP PMID:38409036

host cell chloroplast (cellular component, GO:0033652)
- FGRAMPH1_01T21371: located in, IDA PMID:39853238

hyphal tip polarisome (cellular component, GO:0031562)
- FGRAMPH1_01T02349 (GIT Spa2 homology (SHD) domain-containing protein): part of, EXP PMID:26177389

late endosome membrane (cellular component, GO:0031902)
- RAB7: located in, EXP PMID:30044782

lipid droplet (cellular component, GO:0005811)
- ERG1: located in, ISS
- ERG7: located in, ISS
- ERG27: located in, ISS

membrane (cellular component, GO:0016020)
- FGRAMPH1_01T22903 (UDENN domain-containing protein): located in, TAS PMID:18339563
- MT1 (Sphingolipid C9-methyltransferase 1): located in, ISS
- MT2 (Sphingolipid C9-methyltransferase 2): located in, ISS
- FGRAMPH1_01T10587 (Pls1 tetraspanin): located in, TAS PMID:18339563
- ATG24: located in, ISS

mitochondrial inner membrane (cellular component, GO:0005743)
- COX16 (Cytochrome c oxidase assembly protein COX16, mitochondrial): located in, ISS
- MRS2: located in, ISS
- ATM1 (Iron-sulfur clusters transporter ATM1, mitochondrial): located in, ISS
- MCU: is active in, IDA PMID:29995856

mitochondrial intermembrane space (cellular component, GO:0005758)
- CYM1: located in, ISS
- CCP1: located in, ISS

mitochondrial matrix (cellular component, GO:0005759)
- CYM1: located in, ISS
- FGRRES_01356 (Succinate dehydrogenase assembly factor 3, mitochondrial): located in, ISS
- CCP1: located in, ISS

mitochondrial membrane (cellular component, GO:0031966)
- ATG27: located in, ISS

mitochondrial outer membrane (cellular component, GO:0005741)
- GEM1 (Mitochondrial Rho GTPase 1): located in, ISS

mitochondrion (cellular component, GO:0005739)
- FG05087 (Acetyl-CoA acetyltransferase FG05087, mitochondrial): located in, ISS

nuclear membrane (cellular component, GO:0031965)
- FgAQP1 (Aquaporin-1): located in, EXP PMID:29502265

nucleus (cellular component, GO:0005634)
- laeA: located in, EXP PMID:23874628
- RAI1: located in, ISS
- StuA: located in, ISS
- BUD32: located in, ISS
- FPR4: located in, ISS
- CYP8: located in, ISS
- SVF1: located in, ISS
- FGRAMPH1_01T10439 (GATA-type domain-containing protein): located in, EXP PMID:22702217
- RAD5: located in, ISS
- SPC25: located in, ISS
- FGRAMPH1_01T07179: located in, EXP PMID:21830952
- TRM10: located in, ISS
- BCP1: located in, ISS
- POB3: located in, ISS
- SPT6: located in, ISS
- ve1: located in, ISS
- ESA1: located in, ISS
- RMT2: located in, ISS
- FGM4 (Transcription regulator FGM4): located in, EXP PMID:30804501
- FGP1 (Global transcription regulator FGP1): located in, ISS
- ATG4: located in, ISS
- FGRAMPH1_01T08177 (C2H2-type domain-containing protein): located in, EXP PMID:29947970
- SPC24: located in, ISS
- abaA (Conidiophore development regulator abaA): located in, EXP PMID:24039821
- SR: located in, IDA PMID:30874562
- FGRAMPH1_01T20223: located in, ISS
- velB: located in, ISS

peroxisomal membrane (cellular component, GO:0005778)
- ATG37 (Autophagy-related protein 37): located in, ISS

peroxisome (cellular component, GO:0005777)
- PEX4: located in, TAS PMID:30603875

phagophore assembly site (cellular component, GO:0000407)
- ATG29 (Autophagy-related protein 29): located in, ISS
- ATG13: located in, ISS
- ATG7: located in, ISS
- ATG4: located in, ISS

phagophore assembly site membrane (cellular component, GO:0034045)
- ATG1: located in, ISS
- ATG10 (Ubiquitin-like-conjugating enzyme ATG10): located in, ISS
- ATG5 (Autophagy-related protein 5): located in, ISS
- ATG18: located in, ISS
- ATG14 (Autophagy-related protein 14): located in, ISS
- ATG17: located in, ISS
- ATG20: located in, ISS
- ATG2: located in, ISS
- ATG12 (Ubiquitin-like protein ATG12): located in, ISS
- ATG11 (Autophagy-related protein 11): located in, ISS
- ATG16 (Autophagy-related protein 16): located in, ISS
- VPS30: located in, ISS
- ATG9: located in, ISS
- ATG26: located in, ISS
- ATG23: located in, ISS

plasma membrane (cellular component, GO:0005886)
- YCK1 (Serine/threonine protein kinase YCK1): located in, EXP PMID:36012372
- ZRA1: located in, EXP PMID:21833740
- CHS8: located in, EXP PMID:27109372
- FET3: located in, ISS

trans-Golgi network (cellular component, GO:0005802)
- FGRAMPH1_01T07703: located in, EXP PMID:33552040
- FGRAMPH1_01T20681: located in, EXP PMID:35055095

vacuolar lumen (cellular component, GO:0005775)
- YCK1: located in, EXP PMID:36012372

vacuolar membrane (cellular component, GO:0005774)
- ATG28: located in, ISS
- ATG8 (Autophagy-related protein 8): located in, ISS
- ATG18: located in, ISS
- ATG14: located in, ISS
- ATG22 (Autophagy-related protein 22): located in, ISS
- ZRA1: located in, EXP PMID:21833740
- RAB7: located in, EXP PMID:26177389
- ATG11: located in, ISS
- VPS30: located in, ISS
- ATG9: located in, EXP PMID:30044782
